# toll-like receptor 4 signaling pathway (GO:0034142)

Organism: Mus musculus
Source: miEAA, GO Annotations indirect mature

microRNAs (71):
- mmu-miR-674-5p
- mmu-miR-466l-5p
- mmu-miR-466e-3p
- mmu-miR-150-5p
- mmu-miR-467g
- mmu-miR-1b-5p
- mmu-miR-31-5p
- mmu-miR-466f-3p
- mmu-miR-466i-5p
- mmu-miR-146a-5p
- mmu-miR-466d-3p
- mmu-miR-466i-3p
- mmu-miR-142a-3p
- mmu-miR-465b-5p
- mmu-miR-669m-3p
- mmu-miR-465a-5p
- mmu-miR-3097-5p
- mmu-miR-1187
- mmu-miR-1943-5p
- mmu-miR-129-1-3p
- mmu-miR-297b-3p
- mmu-miR-3064-5p
- mmu-miR-362-3p
- mmu-miR-425-5p
- mmu-miR-489-3p
- mmu-miR-466c-3p
- mmu-miR-3097-3p
- mmu-miR-1896
- mmu-miR-466m-3p
- mmu-miR-466b-3p
- mmu-miR-1198-5p
- mmu-miR-182-5p
- mmu-miR-669f-3p
- mmu-miR-511-3p
- mmu-let-7e-5p
- mmu-miR-466a-5p
- mmu-miR-124-3p
- mmu-miR-466e-5p
- mmu-miR-450b-5p
- mmu-miR-871-5p
- mmu-miR-433-3p
- mmu-miR-465c-5p
- mmu-miR-466n-3p
- mmu-miR-466g
- mmu-miR-27a-3p
- mmu-miR-129-2-3p
- mmu-miR-146a-3p
- mmu-miR-409-5p
- mmu-miR-544-5p
- mmu-miR-3085-3p
- mmu-miR-466p-5p
- mmu-miR-717
- mmu-miR-3473d
- mmu-miR-329-3p
- mmu-miR-129-5p
- mmu-miR-3057-3p
- mmu-miR-466a-3p
- mmu-miR-466d-5p
- mmu-miR-149-5p
- mmu-miR-26a-5p
- mmu-miR-466p-3p
- mmu-miR-877-5p
- mmu-miR-1966-5p
- mmu-miR-188-3p
- mmu-miR-466o-3p
- mmu-miR-466l-3p
- mmu-miR-203-3p
- mmu-miR-342-3p
- mmu-miR-467f
- mmu-miR-466k
- mmu-miR-509-5p
